positive regulation of natural killer cell mediated immune response to tumor cell
Rattus norvegicus, Gene Ontology annotations

Any process that activates or increases the frequency, rate, or extent of natural killer cell mediated immune response to a tumor cell.

Identifier: GO:0002857
Synonyms: up regulation of natural killer cell mediated immune response to tumor cell; up-regulation of natural killer cell mediated immune response to tumor cell; upregulation of natural killer cell mediated immune response to tumor cell
Parent terms: is a positive regulation of natural killer cell mediated immunity; is a positive regulation of immune response to tumor cell; is a regulation of natural killer cell mediated immune response to tumor cell
Regulates: positively regulates natural killer cell mediated immune response to tumor cell
Child terms with annotated genes: positive regulation of natural killer cell mediated cytotoxicity directed against tumor cell target (10)
Aspect: biological process
Evidence codes: IEA electronic annotation; ISO sequence orthology

Genes annotated directly (1):
- Cd160 (CD160 molecule): involved in, IEA; ISO

Further genes annotated to more specific terms (10):
Cd226, Crtam, Il12a, Il12b, Klrk1, LOC120098769, Nectin2, Pvr, Raet1d, Raet1ll1
